Organism: Mus musculus
Source: singleCellBase
Tissue: Gland

Markers, PMID 32930441 (2):
Des, Cspg4

Cell type: Pericytes, Gland
Subtypes: Pericyte cells
Papers: Single-cell profiling of long noncoding RNAs and their cell lineage commitment roles via RNA-DNA-DNA triplex formation in mammary epithelium
